Gene list: cell-substrate junction
Species: Homo sapiens
Database: Harmonizome dataset COMPARTMENTS Experimental Protein Localization Evidence Scores
Description: A cell junction that forms a connection between a cell and the extracellular matrix. (Gene Ontology, GO_0030055)
Set type: cellular component
Association: protein-cellular component associations by integrating evidence from experimental studies
Measurement: association by data aggregation

Genes (89):
TRPC7, FHL2, ENAH, PDLIM7, PXN, LRCH4, PLEC, HENMT1, TUT7, REXO2, CDH1, ZNF185, N4BP2, PRICKLE1, PPFIA1, TNC, SIKE1, PDLIM5, PNMA1, LIMA1, EBAG9, LASP1, LUC7L3, GCLM, ARAP2,
GPBP1L1, FCMR, VASP, USP40, MYO5A, MYH6, MYH7, IGFLR1, AATF, HSH2D, ZYX, BCAR1, EIF2B2, TIMCC, RAET1E, ILK, NAV1, COP1, RASAL2, PARVA, SENP1, ITGAV, CNTD1, TEKT2, C2CD4B,
SNX32, PLAAT1, TADA1, AJM1, NUP214, ABCB1, SLC4A7, ARL2, GPATCH2, SORBS1, SORBS3, EXD3, FCHSD2, FERMT2, LRRC7, SMIM11, FAM222A, GLRX3, AHDC1, TLN2, TLN1, SDC1, CORO2B, ERC1, MISP,
LMLN, KIF22, GIT1, LPP, TAS2R42, METTL27, MRPL44, TRIP6, LIG4, TMEM53, CARD6, UBOX5, FAF1, RTN4R
